Gene list: TG(24:1(15Z)/18:4(6Z,9Z,12Z,15Z)/22:5(7Z,10Z,13Z,16Z,19Z))
Species: Homo sapiens
Database: Harmonizome dataset HMDB Metabolites of Enzymes
Link: http://www.hmdb.ca/metabolites/HMDB52314
Set type: metabolite
Association: protein-metabolite associations by manual literature curation
Measurement: association by literature curation

Genes (34):
LIPC, PNLIPRP1, APOA1, CPT1B, APOA4, CD36, LPL, MTTP, DGAT1, PNLIP, CPT2, PNPLA4, APOB, PNLIPRP2, PLB1, LIPA, PNPLA3, APOE, MOGAT3, LIPE, CEL, MOGAT1, LIPG, CETP, SLC27A1,
MOGAT2, LIPF, DGAT2, CES1, APOC3, CPT1A, APOA5, P4HB, MGLL
